# inositol-1,4,5-trisphosphate 3-kinase activity

Organism: Saccharomyces cerevisiae S288C
Source: Gene Ontology annotations
Aspect: molecular function
Evidence codes: IBA biological aspect of ancestor; IEA electronic annotation; IMP mutant phenotype; RCA reviewed computational analysis

Catalysis of the reaction: 1D-myo-inositol 1,4,5-trisphosphate + ATP = 1D-myo-inositol 1,3,4,5-tetrakisphosphate + ADP + H+.

Genes annotated directly (2):
- KCS1 (inositol polyphosphate kinase KCS1): enables, IBA
- ARG82 (inositol polyphosphate multikinase): enables, IMP PMID:10683435; IEA; IBA; RCA (part of inositol phosphate biosynthetic process; occurs in cytosol; has input 1D-myo-inositol 1,4,5-trisphosphate(6-); has input ATP(4-); has output hydron)

Identifier: GO:0008440
Parent terms: is a inositol trisphosphate kinase activity
